pectoral fin musculature (part 1 of 2)
Danio rerio, Alliance of Genome Resources curated wild-type expression

Musculature that is part of the pectoral fin.

Identifier: ZFA:0000563
Parent terms: is a anatomical entity; is a fin musculature; part of pectoral fin
Child terms with annotated genes: primitive pectoral fin adductor (5)
Aspect: zebrafish anatomy

Genes expressed here (605):
- abcc4: (Pharyngula:Prim-15, RNA in situ); (Pharyngula:Prim-25, RNA in situ); 2 more
- acadvl: (Pharyngula:High-pec, RNA in situ); (Hatching:Long-pec, RNA in situ)
- aco2 (aconitase 2, mitochondrial): (Pharyngula:High-pec, RNA in situ); (Pharyngula:Prim-25, RNA in situ); 2 more
- acsl1b: (Hatching:Long-pec, RNA in situ); (Pharyngula:High-pec, RNA in situ)
- acta2 (actin alpha 2, smooth muscle): (Hatching:Long-pec, RNA in situ); (Pharyngula:High-pec, RNA in situ)
- actc1b: (Pharyngula:High-pec, RNA in situ); (Hatching:Long-pec, RNA in situ)
- actn3a: (Pharyngula:High-pec, RNA in situ); (Hatching:Long-pec, RNA in situ); 1 more
- adka: (Pharyngula:Prim-15, RNA in situ); (Pharyngula:Prim-25, RNA in situ); 2 more
- adkb: (Pharyngula:Prim-25, RNA in situ); (Pharyngula:Prim-15, RNA in situ)
- adprh: (Pharyngula:High-pec, RNA in situ); (Hatching:Long-pec, RNA in situ)
- ahcy: (Pharyngula:Prim-15, RNA in situ); (Pharyngula:Prim-25, RNA in situ)
- ahcyl1: (Pharyngula:High-pec, RNA in situ); (Hatching:Long-pec, RNA in situ)
- aif1l: (Pharyngula:High-pec, RNA in situ); (Hatching:Long-pec, RNA in situ)
- aifm1: (Hatching:Long-pec, RNA in situ); (Pharyngula:High-pec, RNA in situ)
- aimp2: (Pharyngula:Prim-25, RNA in situ); (Pharyngula:Prim-15, RNA in situ)
- ak1: (Hatching:Long-pec, RNA in situ); (Pharyngula:High-pec, RNA in situ)
- akap1b: (Pharyngula:High-pec, RNA in situ); (Hatching:Long-pec, RNA in situ); 2 more
- akip1 (A-kinase interacting protein 1): (Pharyngula:High-pec, RNA in situ); (Hatching:Long-pec, RNA in situ)
- akt2l: (Pharyngula:High-pec, RNA in situ); (Hatching:Long-pec, RNA in situ)
- alas1: (Pharyngula:High-pec, RNA in situ); (Hatching:Long-pec, RNA in situ)
- aldh18a1: (Pharyngula:Prim-25, RNA in situ); (Hatching:Long-pec, RNA in situ); 2 more
- aldh6a1: (Pharyngula:High-pec, RNA in situ); (Hatching:Long-pec, RNA in situ); 2 more
- aldh7a1: (Pharyngula:Prim-25, RNA in situ); (Pharyngula:High-pec, RNA in situ); 2 more
- aldoab: (Pharyngula:High-pec, RNA in situ); (Hatching:Long-pec, RNA in situ)
- ampd1: (Larval:Day 5, RNA in situ)
- anp32b: (Pharyngula:High-pec, RNA in situ); (Hatching:Long-pec, RNA in situ)
- anxa11a: (Pharyngula:High-pec, RNA in situ); (Hatching:Long-pec, RNA in situ)
- anxa11b: (Pharyngula:High-pec, RNA in situ); (Pharyngula:Prim-25, RNA in situ); 2 more
- anxa6: (Hatching:Long-pec, RNA in situ); (Pharyngula:High-pec, RNA in situ)
- ap3m1: (Pharyngula:High-pec, RNA in situ); (Hatching:Long-pec, RNA in situ)
- apobec2a: (Hatching:Long-pec, RNA in situ) PMID:20440001; (Hatching:Pec-fin, RNA in situ) PMID:20440001
- arcn1b (archain 1b): (Hatching:Long-pec, RNA in situ); (Pharyngula:High-pec, RNA in situ)
- arhgap28: (Pharyngula:High-pec, RNA in situ); (Hatching:Long-pec, RNA in situ)
- arhgap29b: (Pharyngula:Prim-15, RNA in situ); (Pharyngula:Prim-25, RNA in situ)
- arhgef2a: (Pharyngula:High-pec, RNA in situ); (Hatching:Long-pec, RNA in situ)
- armc1l: (Pharyngula:Prim-25, RNA in situ); (Hatching:Long-pec, RNA in situ); 2 more
- arpc1b: (Pharyngula:Prim-15, RNA in situ); (Hatching:Long-pec, RNA in situ); 2 more
- asph: (Pharyngula:Prim-25, RNA in situ); (Pharyngula:High-pec, RNA in situ); 2 more
- atp1a1a.1: (Pharyngula:High-pec, RNA in situ); (Pharyngula:Prim-25, RNA in situ); 2 more
- atp1a1a.4: (Pharyngula:High-pec, RNA in situ); (Hatching:Long-pec, RNA in situ)
- atp1a2a: (Pharyngula:Prim-25, RNA in situ); (Pharyngula:Prim-15, RNA in situ)
- atp1b1a (ATPase Na+/K+ transporting subunit beta 1a): (Hatching:Long-pec, RNA in situ); (Pharyngula:High-pec, RNA in situ)
- atp1b2b: (Pharyngula:Prim-15, RNA in situ); (Pharyngula:Prim-25, RNA in situ)
- atp1b3b: (Pharyngula:High-pec, RNA in situ); (Hatching:Long-pec, RNA in situ)
- atp2a2a: (Larval:Protruding-mouth, RNA in situ) PMID:16314582
- atp2a2b (ATPase sarcoplasmic/endoplasmic reticulum Ca2+ transporting 2b): (Hatching:Long-pec, RNA in situ); (Pharyngula:High-pec, RNA in situ)
- atp5mc1 (ATP synthase membrane subunit c locus 1): (Hatching:Long-pec, RNA in situ); (Pharyngula:High-pec, RNA in situ)
- atp5mc3b: (Hatching:Long-pec, RNA in situ); (Pharyngula:Prim-15, RNA in situ); 2 more
- atp5pd: (Hatching:Long-pec, RNA in situ); (Larval:Day 5, RNA in situ); 1 more
- bicra: (Hatching:Long-pec, RNA in situ); (Pharyngula:Prim-25, RNA in situ); 2 more
- bmp2b: (Pharyngula:Prim-25, RNA in situ); (Pharyngula:Prim-15, RNA in situ)
- bmp5: (Pharyngula:Prim-25, RNA in situ); (Pharyngula:Prim-15, RNA in situ)
- bmpr1ba: (Pharyngula:High-pec, RNA in situ); (Hatching:Long-pec, RNA in situ)
- brd8b: (Pharyngula:Prim-25, RNA in situ); (Pharyngula:Prim-15, RNA in situ)
- brf1a (BRF1 general transcription factor IIIB subunit a): (Pharyngula:High-pec, RNA in situ); (Pharyngula:Prim-25, RNA in situ); 2 more
- btg1: (Pharyngula:Prim-15, RNA in situ); (Pharyngula:Prim-25, RNA in situ)
- btg3: (Pharyngula:Prim-25, RNA in situ); (Pharyngula:Prim-15, RNA in situ)
- bub1bb: (Hatching:Long-pec, RNA in situ); (Pharyngula:High-pec, RNA in situ)
- bysl: (Pharyngula:Prim-15, RNA in situ); (Pharyngula:Prim-25, RNA in situ)
- c1qbp: (Pharyngula:High-pec, RNA in situ); (Pharyngula:Prim-25, RNA in situ); 2 more
- cacnb1: (Hatching:Long-pec, RNA in situ) PMID:16368137
- cad: (Pharyngula:Prim-15, RNA in situ); (Pharyngula:Prim-25, RNA in situ)
- calm2b: (Pharyngula:Prim-25, RNA in situ); (Pharyngula:Prim-15, RNA in situ)
- calr3a: (Hatching:Long-pec, RNA in situ); (Pharyngula:High-pec, RNA in situ); 2 more
- capn1: (Pharyngula:Prim-15, RNA in situ); (Pharyngula:Prim-25, RNA in situ); 2 more
- capns1b: (Hatching:Long-pec, RNA in situ); (Pharyngula:High-pec, RNA in situ)
- cars1: (Pharyngula:Prim-15, RNA in situ); (Pharyngula:Prim-25, RNA in situ)
- casq2: (Hatching:Long-pec, RNA in situ); (Pharyngula:High-pec, RNA in situ)
- cast: (Hatching:Long-pec, RNA in situ); (Pharyngula:High-pec, RNA in situ)
- cavin4a: (Hatching:Long-pec, RNA in situ); (Pharyngula:High-pec, RNA in situ)
- cavin4b: (Pharyngula:High-pec, RNA in situ); (Hatching:Long-pec, RNA in situ)
- cbsa: (Pharyngula:High-pec, RNA in situ); (Hatching:Long-pec, RNA in situ)
- cbsb: (Hatching:Long-pec, RNA in situ); (Pharyngula:Prim-25, RNA in situ); 2 more
- ccdc191: (Hatching:Long-pec, RNA in situ); (Pharyngula:High-pec, RNA in situ)
- ccna2: (Pharyngula:Prim-25, RNA in situ); (Pharyngula:Prim-15, RNA in situ)
- ccnb1: (Hatching:Long-pec, RNA in situ); (Pharyngula:High-pec, RNA in situ); 2 more
- ccnd1: (Pharyngula:Prim-25, RNA in situ); (Pharyngula:Prim-15, RNA in situ); 2 more
- ccnf: (Pharyngula:Prim-25, RNA in situ); (Pharyngula:Prim-15, RNA in situ)
- ccng1: (Hatching:Long-pec, RNA in situ); (Pharyngula:High-pec, RNA in situ)
- cd34: (Hatching:Long-pec, RNA in situ); (Pharyngula:Prim-25, RNA in situ); 2 more
- cdc42ep3 (CDC42 effector protein 3): (Hatching:Long-pec, RNA in situ); (Pharyngula:High-pec, RNA in situ)
- cdca7a (cell division cycle associated 7a): (Pharyngula:Prim-25, RNA in situ); (Pharyngula:High-pec, RNA in situ); 2 more
- cdh2: (Hatching:Pec-fin, RNA in situ) PMID:14648850; (Larval:Protruding-mouth, immunohistochemistry) PMID:14648850
- cdkn1bb (cyclin dependent kinase inhibitor 1Bb): (Hatching:Long-pec, RNA in situ); (Pharyngula:Prim-15, RNA in situ); 2 more
- cdon: (Hatching:Long-pec, RNA in situ); (Pharyngula:Prim-25, RNA in situ); 2 more
- celf1: (Hatching:Long-pec, RNA in situ); (Pharyngula:High-pec, RNA in situ)
- celf2: (Hatching:Long-pec, RNA in situ); (Pharyngula:High-pec, RNA in situ)
- cercam: (Hatching:Long-pec, RNA in situ); (Pharyngula:High-pec, RNA in situ)
- chchd10: (Pharyngula:High-pec, RNA in situ); (Pharyngula:Prim-15, RNA in situ); 2 more
- cisha: (Hatching:Long-pec, RNA in situ); (Pharyngula:High-pec, RNA in situ)
- ckmt2b: (Larval:Day 5, RNA in situ)
- cldn7b: (Pharyngula:High-pec, RNA in situ); (Hatching:Long-pec, RNA in situ)
- clic4: (Pharyngula:Prim-25, RNA in situ); (Pharyngula:Prim-15, RNA in situ); 2 more
- clstn1: (Pharyngula:High-pec, RNA in situ); (Hatching:Long-pec, RNA in situ)
- cluha: (Pharyngula:High-pec, RNA in situ); (Hatching:Long-pec, RNA in situ)
- cnmd: (Pharyngula:High-pec, RNA in situ); (Hatching:Long-pec, RNA in situ)
- cnp: (Pharyngula:Prim-15, RNA in situ); (Pharyngula:Prim-25, RNA in situ)
- cntfr: (Pharyngula:High-pec, RNA in situ); (Hatching:Long-pec, RNA in situ); 2 more
- cobll1b: (Pharyngula:Prim-25, RNA in situ); (Pharyngula:Prim-15, RNA in situ)
- col14a1a: (Pharyngula:Prim-15, RNA in situ); (Pharyngula:Prim-25, RNA in situ)
- col15a1a (collagen, type XV, alpha 1a): (Pharyngula:Prim-25, RNA in situ); (Pharyngula:Prim-15, RNA in situ)
- col18a1a: (Hatching:Long-pec, RNA in situ); (Pharyngula:Prim-25, RNA in situ); 2 more
- col1a1a (collagen, type I, alpha 1a): (Hatching:Long-pec, RNA in situ); (Pharyngula:High-pec, RNA in situ)
- col27a1a: (Pharyngula:Prim-25, RNA in situ); (Hatching:Long-pec, RNA in situ); 2 more
- col6a2: (Larval:Day 5, RNA in situ) PMID:26362255
- col6a4a: (Pharyngula:Prim-15, RNA in situ); (Pharyngula:Prim-25, RNA in situ); 1 more
- col6a4b: (Larval:Day 5, RNA in situ) PMID:26362255
- col9a2: (Pharyngula:High-pec, RNA in situ); (Hatching:Long-pec, RNA in situ)
- col9a3: (Hatching:Long-pec, RNA in situ); (Pharyngula:High-pec, RNA in situ)
- colec12: (Hatching:Long-pec, RNA in situ); (Pharyngula:High-pec, RNA in situ)
- copa: (Pharyngula:High-pec, RNA in situ); (Hatching:Long-pec, RNA in situ)
- copb2: (Pharyngula:Prim-25, RNA in situ); (Pharyngula:High-pec, RNA in situ); 2 more
- coro1ca: (Pharyngula:High-pec, RNA in situ); (Hatching:Long-pec, RNA in situ)
- cox17: (Pharyngula:High-pec, RNA in situ); (Hatching:Long-pec, RNA in situ)
- cox5aa: (Pharyngula:Prim-25, RNA in situ); (Pharyngula:Prim-15, RNA in situ)
- coxfa4b (cytochrome c oxidase associated subunit FA4 b): (Pharyngula:High-pec, RNA in situ); (Hatching:Long-pec, RNA in situ)
- crabp2a: (Hatching:Long-pec, RNA in situ); (Pharyngula:Prim-25, RNA in situ); 2 more
- crabp2b (cellular retinoic acid binding protein 2, b): (Pharyngula:Prim-25, RNA in situ); (Hatching:Long-pec, RNA in situ); 2 more
- crip2: (Pharyngula:High-pec, RNA in situ); (Hatching:Long-pec, RNA in situ)
- cux1b: (Hatching:Long-pec, RNA in situ); (Pharyngula:High-pec, RNA in situ)
- cyc1: (Pharyngula:High-pec, RNA in situ); (Hatching:Long-pec, RNA in situ)
- cyp26b1: (Hatching:Long-pec, RNA in situ) PMID:15661642
- cyp2y3: (Pharyngula:High-pec, RNA in situ); (Hatching:Long-pec, RNA in situ)
- cyria: (Pharyngula:High-pec, RNA in situ); (Hatching:Long-pec, RNA in situ); 2 more
- dachb: (Hatching:Long-pec, RNA in situ) PMID:11850192
- dachc: (Hatching:Long-pec, RNA in situ) PMID:11850192
- dchs1b: (Pharyngula:High-pec, RNA in situ); (Hatching:Long-pec, RNA in situ)
- dcun1d2a: (Pharyngula:High-pec, RNA in situ); (Hatching:Long-pec, RNA in situ)
- ddx18: (Hatching:Long-pec, RNA in situ); (Pharyngula:Prim-25, RNA in situ); 2 more
- ddx21: (Pharyngula:Prim-25, RNA in situ); (Pharyngula:Prim-15, RNA in situ)
- ddx27: (Hatching:Long-pec, RNA in situ); (Pharyngula:High-pec, RNA in situ)
- depdc1: (Hatching:Long-pec, RNA in situ); (Pharyngula:High-pec, RNA in situ)
- desma: (Hatching:Long-pec, RNA in situ); (Larval:Day 4, RNA in situ) PMID:33820917; 4 more
- desmb: (Larval:Protruding-mouth, RNA in situ) PMID:33820917; (Larval:Day 5, RNA in situ) PMID:33820917
- dhfr: (Pharyngula:High-pec, RNA in situ); (Pharyngula:Prim-25, RNA in situ); 2 more
- dhrs7ca: (Hatching:Long-pec, RNA in situ); (Pharyngula:High-pec, RNA in situ)
- dhtkd1: (Hatching:Long-pec, RNA in situ); (Pharyngula:High-pec, RNA in situ)
- diabloa: (Hatching:Long-pec, RNA in situ); (Pharyngula:High-pec, RNA in situ)
- dldh: (Pharyngula:Prim-15, RNA in situ); (Pharyngula:Prim-25, RNA in situ); 2 more
- dlgap5: (Hatching:Long-pec, RNA in situ); (Pharyngula:High-pec, RNA in situ)
- dlst: (Pharyngula:Prim-25, RNA in situ); (Pharyngula:Prim-15, RNA in situ)
- dnajb11: (Pharyngula:High-pec, RNA in situ); (Hatching:Long-pec, RNA in situ)
- dnase1l4.1: (Pharyngula:High-pec, RNA in situ); (Hatching:Long-pec, RNA in situ)
- dnmt1: (Pharyngula:Prim-25, RNA in situ); (Pharyngula:High-pec, RNA in situ); 2 more
- dnmt3bb.1: (Pharyngula:High-pec, RNA in situ); (Hatching:Long-pec, RNA in situ)
- dnttip2: (Pharyngula:Prim-15, RNA in situ); (Pharyngula:High-pec, RNA in situ); 2 more
- dspa: (Pharyngula:High-pec, RNA in situ); (Hatching:Long-pec, RNA in situ); 2 more
- dtl: (Pharyngula:Prim-25, RNA in situ); (Pharyngula:Prim-15, RNA in situ)
- dync2li1: (Hatching:Long-pec, RNA in situ); (Pharyngula:High-pec, RNA in situ)
- eef2l2: (Pharyngula:High-pec, RNA in situ); (Hatching:Long-pec, RNA in situ)
- efemp2b: (Hatching:Long-pec, RNA in situ); (Pharyngula:High-pec, RNA in situ)
- egfl6: (Hatching:Long-pec, RNA in situ); (Pharyngula:High-pec, RNA in situ)
- ehd1b: (Pharyngula:High-pec, RNA in situ); (Hatching:Long-pec, RNA in situ)
- eif2s1b: (Pharyngula:Prim-15, RNA in situ); (Pharyngula:Prim-25, RNA in situ)
- eif3jb: (Hatching:Long-pec, RNA in situ); (Pharyngula:High-pec, RNA in situ)
- eif4ebp3l: (Hatching:Long-pec, RNA in situ); (Pharyngula:Prim-25, RNA in situ); 2 more
- eno2: (Hatching:Long-pec, RNA in situ); (Pharyngula:High-pec, RNA in situ)
- eno3: (Hatching:Long-pec, RNA in situ); (Pharyngula:High-pec, RNA in situ)
- enpp6: (Hatching:Long-pec, RNA in situ); (Pharyngula:High-pec, RNA in situ)
- epb41l3b: (Hatching:Long-pec, RNA in situ); (Pharyngula:High-pec, RNA in situ)
- ephb4a: (Hatching:Long-pec, RNA in situ); (Pharyngula:High-pec, RNA in situ); 2 more
- ephb4b: (Pharyngula:Prim-25, RNA in situ); (Pharyngula:Prim-15, RNA in situ); 2 more
- eppk1: (Pharyngula:High-pec, RNA in situ); (Hatching:Long-pec, RNA in situ)
- erlec1: (Hatching:Long-pec, RNA in situ); (Pharyngula:High-pec, RNA in situ)
- etfa (electron transfer flavoprotein subunit alpha): (Hatching:Long-pec, RNA in situ); (Pharyngula:High-pec, RNA in situ)
- ets1: (Hatching:Long-pec, RNA in situ); (Pharyngula:Prim-25, RNA in situ); 2 more
- etv5a: (Pharyngula:High-pec, RNA in situ); (Pharyngula:Prim-25, RNA in situ); 2 more
- etv5b: (Pharyngula:Prim-25, RNA in situ); (Hatching:Long-pec, RNA in situ); 2 more
- evpla: (Pharyngula:High-pec, RNA in situ); (Hatching:Long-pec, RNA in situ)
- exosc4: (Pharyngula:Prim-15, RNA in situ); (Pharyngula:High-pec, RNA in situ); 2 more
- ext2: (Pharyngula:Prim-25, RNA in situ) PMID:15603738
- extl3: (Hatching:Long-pec, RNA in situ) PMID:15603738
- ezh2: (Pharyngula:High-pec, RNA in situ); (Hatching:Long-pec, RNA in situ); 2 more
- ezrb: (Pharyngula:High-pec, RNA in situ); (Hatching:Long-pec, RNA in situ)
- farsb: (Hatching:Long-pec, RNA in situ); (Pharyngula:Prim-15, RNA in situ); 2 more
- fbl: (Pharyngula:Prim-15, RNA in situ); (Pharyngula:High-pec, RNA in situ); 2 more
- fbxo9: (Pharyngula:High-pec, RNA in situ); (Hatching:Long-pec, RNA in situ)
- fen1: (Pharyngula:Prim-15, RNA in situ); (Pharyngula:Prim-25, RNA in situ); 2 more
- fgf8a: (Hatching:Long-pec, RNA in situ); (Pharyngula:High-pec, RNA in situ)
- fgfr1a: (Pharyngula:Prim-25, RNA in situ); (Pharyngula:Prim-15, RNA in situ)
- fgfrl1a: (Pharyngula:Prim-25, RNA in situ); (Hatching:Long-pec, RNA in situ); 2 more
- fhl1b: (Pharyngula:High-pec, RNA in situ); (Hatching:Long-pec, RNA in situ); 1 more
- fibinb: (Pharyngula:High-pec, RNA in situ); (Pharyngula:Prim-25, RNA in situ); 2 more
- fkbp3: (Pharyngula:High-pec, RNA in situ); (Hatching:Long-pec, RNA in situ)
- flnba: (Hatching:Long-pec, RNA in situ); (Pharyngula:High-pec, RNA in situ)
- flot1b: (Hatching:Long-pec, RNA in situ); (Pharyngula:High-pec, RNA in situ)
- frem3: (Hatching:Long-pec, RNA in situ); (Pharyngula:High-pec, RNA in situ)
- ftsj3: (Pharyngula:Prim-15, RNA in situ); (Pharyngula:Prim-25, RNA in situ)
- fxr2: (Pharyngula:High-pec, RNA in situ); (Hatching:Long-pec, RNA in situ)
- fzd2 (frizzled class receptor 2): (Pharyngula:High-pec, RNA in situ); (Pharyngula:Prim-15, RNA in situ); 2 more
- fzd7b: (Pharyngula:Prim-25, RNA in situ); (Hatching:Long-pec, RNA in situ); 2 more
- g2e3: (Hatching:Long-pec, RNA in situ); (Pharyngula:Prim-25, RNA in situ); 2 more
- gadd45ga: (Pharyngula:High-pec, RNA in situ); (Hatching:Long-pec, RNA in situ)
- gb:ai722369: (Hatching:Long-pec, RNA in situ) PMID:19210963
- gbgt1l4: (Hatching:Long-pec, RNA in situ); (Pharyngula:High-pec, RNA in situ)
- gcdha: (Pharyngula:High-pec, RNA in situ); (Hatching:Long-pec, RNA in situ)
- gdf6a (growth differentiation factor 6a): (Pharyngula:Prim-15, RNA in situ); (Pharyngula:Prim-25, RNA in situ)
- ggcx: (Pharyngula:High-pec, RNA in situ); (Pharyngula:Prim-15, RNA in situ); 2 more
- gja2: (Hatching:Long-pec, RNA in situ); (Pharyngula:High-pec, RNA in situ)
- gjc4b: (Pharyngula:Prim-25, RNA in situ); (Pharyngula:Prim-15, RNA in situ)
- gli3: (Pharyngula:High-pec, RNA in situ) PMID:15617692
- gmppab: (Pharyngula:High-pec, RNA in situ); (Hatching:Long-pec, RNA in situ)
- gmppb: (Hatching:Long-pec, RNA in situ); (Pharyngula:High-pec, RNA in situ)
- got2b: (Hatching:Long-pec, RNA in situ); (Pharyngula:High-pec, RNA in situ)
- gpatch3: (Larval:Protruding-mouth, immunohistochemistry) PMID:28397860; (Hatching:Long-pec, immunohistochemistry) PMID:28397860
- gpd2: (Pharyngula:High-pec, RNA in situ); (Hatching:Long-pec, RNA in situ)
- gpia: (Pharyngula:Prim-25, RNA in situ); (Pharyngula:Prim-15, RNA in situ); 2 more
- gpt2: (Pharyngula:High-pec, RNA in situ); (Hatching:Long-pec, RNA in situ)
- gpx4b: (Pharyngula:High-pec, RNA in situ); (Hatching:Long-pec, RNA in situ); 2 more
- grwd1: (Pharyngula:Prim-15, RNA in situ); (Pharyngula:High-pec, RNA in situ); 2 more
- gtsf1: (Pharyngula:High-pec, RNA in situ); (Hatching:Long-pec, RNA in situ)
- hadhaa: (Hatching:Long-pec, RNA in situ); (Pharyngula:High-pec, RNA in situ)
- hccsb: (Pharyngula:High-pec, RNA in situ); (Hatching:Long-pec, RNA in situ)
- hdlbpa: (Hatching:Long-pec, RNA in situ); (Pharyngula:High-pec, RNA in situ); 2 more
- hells: (Pharyngula:Prim-15, RNA in situ); (Pharyngula:Prim-25, RNA in situ)
- hes1: (Hatching:Long-pec, RNA in situ); (Pharyngula:High-pec, RNA in situ); 2 more
- hhatla: (Larval:Day 5, RNA in situ); (Pharyngula:High-pec, RNA in situ); 1 more
- higd1a: (Pharyngula:Prim-25, RNA in situ); (Pharyngula:High-pec, RNA in situ); 2 more
- hjurp: (Pharyngula:Prim-25, RNA in situ); (Hatching:Long-pec, RNA in situ); 2 more
- hk1: (Pharyngula:High-pec, RNA in situ); (Hatching:Long-pec, RNA in situ)
- hk2: (Pharyngula:Prim-25, RNA in situ); (Pharyngula:Prim-15, RNA in situ)
- hm13: (Pharyngula:High-pec, RNA in situ); (Pharyngula:Prim-25, RNA in situ); 2 more
- hmgcs1: (Pharyngula:Prim-25, RNA in situ); (Pharyngula:Prim-15, RNA in situ)
- homeza (homeobox and leucine zipper encoding a): (Pharyngula:High-pec, RNA in situ); (Pharyngula:Prim-25, RNA in situ); 2 more
- hoxa11a: (Hatching:Long-pec, RNA in situ) PMID:18638469
- hoxa9a: (Hatching:Long-pec, RNA in situ) PMID:18638469
- hoxc8a: (Pharyngula:Prim-15, RNA in situ); (Pharyngula:High-pec, RNA in situ); 2 more
- hoxd12a: (Pharyngula:Prim-25, RNA in situ); (Pharyngula:Prim-15, RNA in situ); 2 more
- hs3st1l1: (Hatching:Long-pec, RNA in situ) PMID:17075882
- hs3st3b1b: (Hatching:Long-pec, RNA in situ) PMID:17075882
- hspa5: (Pharyngula:Prim-25, RNA in situ); (Pharyngula:Prim-15, RNA in situ)
- hspa9 (heat shock protein family A (Hsp70) member 9): (Pharyngula:High-pec, RNA in situ); (Hatching:Long-pec, RNA in situ)
- hspb7: (Pharyngula:High-pec, RNA in situ); (Hatching:Long-pec, RNA in situ)
- hspd1: (Hatching:Long-pec, RNA in situ); (Pharyngula:High-pec, RNA in situ); 2 more
- hspe1: (Hatching:Long-pec, RNA in situ); (Pharyngula:High-pec, RNA in situ)
- id1: (Hatching:Long-pec, RNA in situ); (Pharyngula:High-pec, RNA in situ)
- idh3a (isocitrate dehydrogenase (NAD(+)) 3 catalytic subunit alpha): (Pharyngula:High-pec, RNA in situ); (Hatching:Long-pec, RNA in situ)
- ifrd2: (Pharyngula:High-pec, RNA in situ); (Pharyngula:Prim-25, RNA in situ); 2 more
- igsf21a: (Pharyngula:High-pec, RNA in situ); (Hatching:Long-pec, RNA in situ)
- il17rd: (Hatching:Long-pec, RNA in situ); (Pharyngula:Prim-15, RNA in situ); 2 more
- im:6801444: (Pharyngula:High-pec, RNA in situ); (Hatching:Long-pec, RNA in situ)
- im:6894471: (Pharyngula:High-pec, RNA in situ); (Hatching:Long-pec, RNA in situ)
- im:6896270: (Hatching:Long-pec, RNA in situ); (Pharyngula:High-pec, RNA in situ)
- im:6908257: (Pharyngula:High-pec, RNA in situ); (Hatching:Long-pec, RNA in situ)
- im:6912125: (Pharyngula:High-pec, RNA in situ); (Hatching:Long-pec, RNA in situ)
- im:7137180: (Pharyngula:High-pec, RNA in situ); (Hatching:Long-pec, RNA in situ)
- im:7140423: (Pharyngula:High-pec, RNA in situ); (Hatching:Long-pec, RNA in situ)
- im:7148428: (Hatching:Long-pec, RNA in situ); (Pharyngula:High-pec, RNA in situ)
- im:7151270: (Pharyngula:Prim-15, RNA in situ); (Pharyngula:Prim-25, RNA in situ)
- im:7151827: (Hatching:Long-pec, RNA in situ); (Pharyngula:High-pec, RNA in situ)
- im:7152121: (Hatching:Long-pec, RNA in situ); (Pharyngula:High-pec, RNA in situ)
- im:7154736: (Pharyngula:High-pec, RNA in situ); (Hatching:Long-pec, RNA in situ)
- im:7158176: (Hatching:Long-pec, RNA in situ); (Pharyngula:High-pec, RNA in situ)
- im:7159607: (Hatching:Long-pec, RNA in situ); (Pharyngula:High-pec, RNA in situ)
- im:7160415: (Pharyngula:High-pec, RNA in situ); (Hatching:Long-pec, RNA in situ)
- immt: (Hatching:Long-pec, RNA in situ); (Pharyngula:High-pec, RNA in situ)
- inka1a (inka box actin regulator 1a): (Pharyngula:High-pec, RNA in situ); (Hatching:Long-pec, RNA in situ)
- ipo5 (importin 5): (Pharyngula:High-pec, RNA in situ); (Pharyngula:Prim-15, RNA in situ); 2 more
- irf2bp2a: (Hatching:Long-pec, RNA in situ); (Pharyngula:High-pec, RNA in situ)
- irf2bp2b: (Pharyngula:Prim-25, RNA in situ); (Pharyngula:Prim-15, RNA in situ)
- itga5: (Hatching:Long-pec, RNA in situ); (Pharyngula:High-pec, RNA in situ)
- ivd: (Hatching:Long-pec, RNA in situ); (Pharyngula:Prim-25, RNA in situ); 2 more
- jam2a: (Hatching:Long-pec, RNA in situ); (Hatching:Long-pec, RNA in situ) PMID:22815827; 2 more
- jam2b: (Pharyngula:High-pec, RNA in situ); (Hatching:Long-pec, RNA in situ); 1 more
- jam3b: (Hatching:Long-pec, RNA in situ) PMID:22815827; (Hatching:Long-pec, RNA in situ) PMID:22180726
- jph2: (Pharyngula:High-pec, RNA in situ); (Hatching:Long-pec, RNA in situ)
- jpt2: (Pharyngula:High-pec, RNA in situ); (Hatching:Long-pec, RNA in situ)
- junbb (JunB proto-oncogene, AP-1 transcription factor subunit b): (Pharyngula:Prim-25, RNA in situ); (Pharyngula:Prim-15, RNA in situ)
- kars1: (Pharyngula:High-pec, RNA in situ); (Pharyngula:Prim-15, RNA in situ); 2 more
- kdelr3: (Pharyngula:High-pec, RNA in situ); (Hatching:Long-pec, RNA in situ)
- kdm5bb: (Pharyngula:Prim-15, RNA in situ); (Hatching:Long-pec, RNA in situ); 2 more
- kif20bb: (Pharyngula:Prim-25, RNA in situ); (Pharyngula:Prim-15, RNA in situ); 2 more
- klf2b: (Hatching:Long-pec, RNA in situ); (Pharyngula:High-pec, RNA in situ)
- krt8: (Hatching:Long-pec, RNA in situ); (Pharyngula:High-pec, RNA in situ)
- krt97: (Hatching:Long-pec, RNA in situ); (Pharyngula:High-pec, RNA in situ); 2 more
- krt99: (Pharyngula:High-pec, RNA in situ); (Hatching:Long-pec, RNA in situ)
- ktn1: (Hatching:Long-pec, RNA in situ); (Pharyngula:High-pec, RNA in situ)
- lama2: (Larval:Protruding-mouth, RNA in situ) PMID:21246659
- lama4: (Larval:Protruding-mouth, RNA in situ) PMID:21246659
- lama5: (Pharyngula:Prim-15, RNA in situ); (Pharyngula:Prim-25, RNA in situ)
- lamb1a: (Hatching:Long-pec, RNA in situ); (Pharyngula:High-pec, RNA in situ)
- lamc1: (Larval:Protruding-mouth, RNA in situ) PMID:21246659
- lap3: (Pharyngula:High-pec, RNA in situ); (Hatching:Long-pec, RNA in situ)
- laptm4a: (Pharyngula:High-pec, RNA in situ); (Hatching:Long-pec, RNA in situ)
- lars1b: (Hatching:Long-pec, RNA in situ); (Pharyngula:Prim-25, RNA in situ); 2 more
- lbr: (Pharyngula:Prim-25, RNA in situ); (Hatching:Long-pec, RNA in situ); 2 more
- lbx1a: (Larval:Protruding-mouth, RNA in situ) PMID:22077099; (Hatching:Long-pec, RNA in situ) PMID:22077099
- lbx1b: (Hatching:Long-pec, RNA in situ) PMID:22077099; (Larval:Protruding-mouth, RNA in situ) PMID:22077099
- lbx2: (Hatching:Long-pec, RNA in situ) PMID:22077099; (Larval:Protruding-mouth, RNA in situ) PMID:19141670
- ldhba: (Pharyngula:Prim-25, RNA in situ); (Pharyngula:High-pec, RNA in situ); 2 more
- ldlrap1a (low density lipoprotein receptor adaptor protein 1a): (Pharyngula:High-pec, RNA in situ); (Pharyngula:Prim-15, RNA in situ); 2 more
- lemd1: (Pharyngula:High-pec, RNA in situ); (Hatching:Long-pec, RNA in situ)
- lima1a: (Pharyngula:High-pec, RNA in situ); (Hatching:Long-pec, RNA in situ)
- lims2: (Hatching:Long-pec, RNA in situ); (Pharyngula:High-pec, RNA in situ)
- lin28ab: (Hatching:Long-pec, RNA in situ); (Pharyngula:High-pec, RNA in situ)
- lmna: (Hatching:Long-pec, RNA in situ); (Pharyngula:High-pec, RNA in situ)
- lpp: (Hatching:Long-pec, RNA in situ); (Pharyngula:High-pec, RNA in situ)
- lrpprc: (Pharyngula:High-pec, RNA in situ); (Hatching:Long-pec, RNA in situ)
- lrrc17 (leucine rich repeat containing 17): (Pharyngula:High-pec, RNA in situ); (Pharyngula:Prim-15, RNA in situ); 2 more
- lrrc39: (Hatching:Long-pec, RNA in situ); (Pharyngula:High-pec, RNA in situ)
- lrrfip1a (leucine rich repeat (in FLII) interacting protein 1a): (Pharyngula:High-pec, RNA in situ); (Hatching:Long-pec, RNA in situ)
- mab21l1: (Pharyngula:Prim-25, RNA in situ); (Pharyngula:High-pec, RNA in situ); 2 more
- map3k4: (Pharyngula:High-pec, RNA in situ); (Pharyngula:Prim-15, RNA in situ); 2 more
- mcm3: (Hatching:Long-pec, RNA in situ); (Pharyngula:High-pec, RNA in situ)
